# neurotransmitter secretion (GO:0007269)

Organism: Rattus norvegicus
Source: miEAA, GO Annotations indirect mature

microRNAs (5):
rno-miR-30e-5p, rno-miR-30a-5p, rno-miR-128-3p, rno-miR-146a-5p, rno-miR-292-5p
